Gene set: axonal fasciculation (GO:0007413)
Species: Caenorhabditis elegans
Database: WormEnrichr library Coexpression Predicted GO Biological Process 2018
Set type: genes predicted for the term from their co-expression with genes already linked to it

Genes (200):
aat-3, acy-1, acy-3, aex-3, afd-1, ajm-1, alg-1, apa-2, apb-1, apl-1, aqp-2, arl-3, asd-2, ast-1, atf-2, atgp-1, B0198.3, bbs-2, bicd-1, blmp-1, bug-1, C17H11.6, C56G2.4, cbp-1, ccep-290,
cdh-3, ced-11, ceh-20, ceh-22, ceh-31, ceh-34, ceh-48, ceh-6, ces-1, che-13, che-2, che-3, clec-78, col-121, col-76, cpna-5, crb-1, cwn-1, cwn-2, D1005.2, daf-19, ddr-1, deb-1, dep-1, dgn-1,
dlg-1, dma-1, dpy-17, dsh-1, dyf-1, dyf-19, dys-1, ebax-1, efn-2, egl-19, egl-30, egl-38, egl-44, egl-46, elt-3, epi-1, exc-5, exc-7, F11E6.8, F14B4.1, F43B10.1, F47G4.4, fmi-1, frm-2, frm-3,
ftt-2, gid-2, gldi-7, grdn-1, hbl-1, hch-1, hlb-1, hmr-1, hst-3.2, ikb-1, jac-1, jbts-14, jmjd-3.1, jph-1, kal-1, kin-29, klc-2, kpc-1, lad-2, lam-2, ldb-1, let-4, let-526, lgc-27, lgl-1,
lim-7, lin-10, lin-17, lin-59, lrch-1, lrp-2, mab-21, madd-2, magi-1, mapk-15, mig-10, mig-15, mig-6, mks-3, mps-2, myrf-2, nab-1, nhr-3, nid-1, nphp-1, nsy-4, osm-12, pac-1, pat-2, pat-4,
pdi-2, peb-1, pha-2, pha-4, plx-2, pmk-3, pros-1, ptb-1, ptp-3, ptrn-1, R03E9.2, R09E10.5, rgl-1, rhgf-2, rpm-1, rrc-1, sad-1, sax-3, sdn-1, sdpn-1, set-30, sfrp-1, shn-1, slo-1, sma-1,
sma-9, smp-1, snf-1, soc-2, spc-1, sqt-3, strm-1, sup-12, sup-37, syd-1, syd-2, syg-1, syg-2, sym-2, tag-196, tbx-2, tln-1, tnt-3, toca-1, tsp-14, ttx-1, twf-2, twk-11, twk-31, uig-1,
unc-112, unc-115, unc-129, unc-14, unc-3, unc-33, unc-36, unc-43, unc-44, unc-5, unc-53, unc-6, unc-68, unc-70, unc-73, unc-82, unc-83, unc-86, vab-10, vab-3, Y67D8C.9, zag-1, zfh-2, zfp-1, zoo-1
